Organism: Homo sapiens
Source: Enrichr library Rummagene signatures
Set type: gene sets mined from supplementary tables of open-access papers
Resource: https://rummagene.com/

Labelled up (55):
MMP14, C3, BCL2L1, MMP2, ANGPT2, BAD, HBEGF, CCND1, BMX, CXCL2, CDK4, ADAMTS1, MMP9, CFH, ACKR3, PLAU, MAPK1, AKT1, ADAMTS5, NR4A1, TNFAIP6, IL1B, PIK3R1, CFI, STAT3,
C5, PLCB3, SERPINB2, CDKN1B, CTNNB1, CCL2, FOXO1, MTOR, TCL1A, ARHGAP22, PIK3R3, CXCL3, IL6, NR4A2, C2, CFD, CXCL1, MMP10, C5AR1, VEGFC, C3AR1, RCAN1, PTGS2, TIMP2, MMP1,
RPTOR, PIK3CA, CLDN1, CDKN1A, CFB

Gene list: PMC8419159-JCMM-25-8285-s009.xlsx-Centiscape Result Format 3-Supplementary Table S5 - Centiscape Result Format 3 - Nodes That Showed Up To A Rank About 25 As Important Nodes In The Network
Study: PMC8419159
